Organism: Homo sapiens
Source: Enrichr library dbGaP
Set type: genes mapped to variants associated with a trait
Resource: http://www.ncbi.nlm.nih.gov/gap

Genes (9):
- TSHR (thyroid stimulating hormone receptor)
- ABCF1 (ATP binding cassette subfamily F member 1)
- FCRL3 (Fc receptor like 3)
- TSBP1 (testis expressed basic protein 1)
- BACH2 (BACH transcriptional regulator 2)
- HLA-DPA2 (major histocompatibility complex, class II, DP alpha 2 (pseudogene))
- POLR1HASP (POLR1H antisense, pseudogene)
- ABO (ABO, alpha 1-3-N-acetylgalactosaminyltransferase and alpha 1-3-galactosyltransferase)
- ITPR3 (inositol 1,4,5-trisphosphate receptor type 3)

Gene set: Graves Disease
